Organism: Homo sapiens
Source: miEAA, miRPathDB GO Biological process mature

microRNAs (9):
- hsa-miR-29c-3p
- hsa-miR-26a-5p
- hsa-miR-29b-3p
- hsa-miR-200b-3p
- hsa-miR-200c-3p
- hsa-miR-29a-3p
- hsa-miR-369-5p
- hsa-miR-148a-3p
- hsa-miR-29c-5p

microRNA set: C-5 methylation of cytosine
